# hyperkeratosis

Organism: Homo sapiens
Source: Harmonizome dataset GeneRIF Biological Term Annotations
Set type: biological term
Association: gene-biological term associations from literature-supported statements describing functions of genes
Measurement: association by literature curation

Hyperkeratosis is thickening of the outer layer of the skin, the stratum corneum, which is composed of large, polyhedral, plate-like envelopes filled with keratin which are the dead cells that have migrated up from the stratum granulosum. (Human Phenotype Ontology, HP_0000962)

Genes (8):
- EDAR (ectodysplasin A receptor)
- ERCC2 (ERCC excision repair 2, TFIIH core complex helicase subunit)
- GJB2 (gap junction protein beta 2)
- KRT1 (keratin 1)
- KRT10 (keratin 10)
- KRTAP5-1 (keratin associated protein 5-1)
- RSPO1 (R-spondin 1)
- SLC27A4 (solute carrier family 27 member 4)
